Organism: Homo sapiens
Source: DSigDB
Evidence: text mining of abstracts

Genes named with it (7):
- DIANPH: PMID 21725595, 23363981, 20460752, 24067253, 24432375, 23009159
- ABCA1 (ATP binding cassette subfamily A member 1): PMID 23936200, 21660464, 22391220, 21215399, 22078494, 24212237
- ACKR5 (atypical chemokine receptor 5): PMID 21961069, 21961069, 25017431, 21145417, 24117782, 21852751
- GPX1 (glutathione peroxidase 1): PMID 21311137, 23799154, 22173317, 23009159, 22002029, 21150336
- HMOX1 (heme oxygenase 1): PMID 21609251, 21030713, 21030713, 22203369, 22203369
- HSD11B1 (hydroxysteroid 11-beta dehydrogenase 1): PMID 22383685, 22078494, 24212237, 24810608, 20075420
- SLC7A1 (solute carrier family 7 member 1): PMID 21725595, 23334712, 21615774, 24441175, 21034361, 21034361

Compound: probucol
